Organism: Caenorhabditis elegans
Source: WormEnrichr library Coexpression Predicted GO Biological Process 2018
Set type: genes predicted for the term from their co-expression with genes already linked to it

Genes (200):
aars-2, abcf-3, acly-2, algn-8, alkb-8, ani-2, apc-1, apc-17, app-1, aspm-1, atl-1, bmk-1, C17G10.1, cand-1, cars-1, catp-6, cdc-48.2, cdk-11.1, cec-10, cep-1, cku-70, clk-2, cogc-1, cogc-3, coh-3,
coh-4, cpsf-1, cra-1, cua-1, czw-1, ddb-1, dhc-1, dis-3, disl-2, dna-2, dog-1, drh-3, drp-1, ears-1, eat-3, eel-1, egl-45, ego-1, elpc-1, exos-4.2, F25G6.9, F26F2.7, F44E7.4, F52C6.3, fbf-1,
fbf-2, fcd-2, fln-1, fzo-1, gcn-1, gcn-2, gex-3, glp-1, gly-14, gmps-1, gop-1, gro-1, hcp-1, hcp-2, him-1, him-6, hira-1, hrde-1, hsp-90, htp-3, iars-1, iars-2, ima-2, imb-3, immt-2,
ints-1, ints-2, isw-1, K02F3.12, K05C4.5, K10C3.5, K12D12.5, klp-19, lars-1, let-363, letm-1, lex-1, mars-1, mel-28, met-2, mlst-8, mog-7, mre-11, mrp-7, msh-2, msh-5, msh-6, mtr-4, mtrf-1L, mut-14,
mut-7, nmy-2, nol-9, nos-1, npp-10, npp-14, npp-15, npp-21, npp-3, npp-6, npp-9, nrde-1, nrde-2, nsun-2, ocrl-1, orc-1, par-4, parg-1, parn-1, pgap-1, phka-1, pms-2, pold-1, pole-1, polq-1,
ppgn-1, prde-1, prg-1, prmt-5, psme-4, puf-12, puf-8, qars-1, qns-1, R05D3.12, R06F6.8, rad-50, rbd-1, rde-1, rga-3, rha-2, rme-8, rod-1, rpn-1, rpn-2, rpn-5, rrf-3, rtel-1, sart-3, scc-1,
scc-3, sdha-2, sep-1, sin-3, skih-2, smc-4, smg-3, smgl-1, smgl-2, spd-5, sqv-6, such-1, T05H10.1, T16G12.6, tat-3, tbcd-1, tbck-1, tim-1, toe-1, top-3A, top-3B, tpp-2, tra-2, trr-1, uba-1,
uba-2, ubr-1, ubr-5, ufd-3, usp28, vars-1, vha-7, vps-11, vps-16, vps-18, vps-35, vps-51, vps-54, wago-4, wrn-1, xpd-1, xpf-1, xpo-3, Y45F10D.7, Y48C3A.20, Y53C12B.1, Y54E10A.11, znfx-1, zwl-1, zyg-9

Gene set: nucleobase-containing compound catabolic process (GO:0034655)
